intermediate stratum of Pal
Mus musculus, Enrichr library Allen Brain Atlas

Set type: genes expressed above or below the brain average in a brain structure
Resource: http://www.brain-map.org/

Up-regulated or higher (301):
Acaa2, Acer3, Actn1, Acvr1c, Acy1, Adarb2, Adcy5, Adora2a, Akap1, Apol6, Arg2, Arhgef9, Arl4d, Arpp19, Atp8b3, Atpsckmt, B3gnt2, Baiap2, Bcl11b, Bcr, Birc7, C19ORF38, C1ORF86, C3ORF70, Ca11,
Ca12, Hpca, Cacna1h, Cacna2d3, Cacng4, Calml4, Cbr3, Ccng2, Cd4, Cd79b, Cdc42ep3, Cdhr3, Cdk19, Cdo1, Cebpd, Cenpw, Cep63, Cfap65, Chmp1b, Chrm4, Chst15, Clip4, Cnst, Col6a1, Cox18,
Cpa3, Cpne5, Cpsf3, Crabp1, Crisp2, Crybg3, Csrp1, DEFB116, Dgat2, Dgkb, Dgkh, Dhrs9, Dlx6, Dock10, Dpy19l3, Drd1, Drd2, Dzip1l, Ebf4, Efhc2, Egr3, Elfn1, Elmod1, Emx2, Entpd1,
Erlin1, Ezr, F13a1, F5, Fam110b, Fam171a1, Ffar2, Fgf14, Flrt3, Folr1, Frmd8, Gabra4, Gabrd, Gad1, Gad2, Galnt6, Gbx1, Gclc, Gna14, Gnal, Gnb5, Gng7, Gpr33, Gpr6, Gpr83,
Gpr88, Gprin3, Gpx1, Gripap1, Grm3, Gsg1l, Gtf3a, Gucy1a1, Hexb, Hhipl1, Htr1b, Hydin, Il36g, Inf2, Ippk, Itga5, Itgav, Itgb1bp1, Itpr1, Ivns1abp, Jak1, Kazn, Kcna4, Kcna5, Kcnab1,
Kcnip2, Kcnj2, Kcnj4, Kcnk2, Kcnq5, Kdm3a, KIAA1211L, KIAA1324, KIAA1462, Kprp, Kptn, Lhx6, Lingo3, Lmo1, Lmo2, Lmo7, Lpl, Lrrk2, Lzic, Mageb5, Magi3, Man1a, Mbd3, Mcat, Mchr1,
Mcm4, Megf10, Meis2, MGC50722, Mme, Mn1, Mrgprx2, Myo1b, Naglu, Nanos1, Neto1, Ngfr, Npc2, Npy2r, Ntrk1, Nup93, Ocm, Oprk1, OR2T8, Or8i2, Osbpl8, Otof, Otos, Otulinl, Papolb,
Pard3, Pbx1, Pbx3, Pcdhb3, Pde10a, Pde7b, Pdpk1, Pdyn, Pgpep1l, Phactr1, Pheta2, Pik3c2b, Pkib, Plcl2, Plekhb1, Plxna2, Pmepa1, Poli, Ppp1ca, Ppp1r16b, Ppp1r1b, Ppp1r2, Ppp1r9a, Ppp2r2a, Ppp2r5d,
Ppp3ca, Prkar2b, Prkch, Prrt4, Psapl1, Ptpn5, Pttg1ip, Pyroxd2, Rarb, Rasd2, Rasgef1a, Rasgef1b, Rasgrp2, Rdh5, Rem2, Rgs2, Rgs20, Rgs4, Rgs9, Ric8b, Rin1, Robo2, Rps6ka4, Rps6ka5, Rragd,
Rxrg, Ryr1, S100pbp, Samd12, Scn4b, Scube3, Sdhc, Sema5b, Serpina9, Sertad4, Sesn3, Sh2d5, Sh3rf2, Six3, Slc17a8, Slc18a3, Slc23a1, Slc25a13, Slc25a26, Slc25a27, Slc2a12, Slc2a13, Slc34a3, Slc35d3, Slc40a1,
Slc41a1, Slc4a4, Slc4a5, Slc6a18, Smad4, Smarcd3, Smpd3, Sowaha, Spata6, Speg, Spock3, Spsb2, Srd5a2, Srsf7, St8sia3, Stk26, Strn, Sun2, Surf6, Sycp1, Syde2, Syt14, Sytl5, Tacr1, Tbc1d8,
Tcp11x2, Tesc, Tet1, Tiam2, Tmem164, Tmem88, Tmod1, Tnfaip3, Tnni1, Tomm70a, Tpst1, Traip, Trim59, Tsen34, Ttyh1, Tyro3, Vrk1, Wdpcp, Wdr17, Wdr64, Wfdc2, Wfs1, Wnt2, Zfp830, ZNF189,
Zswim6

Down-regulated or lower (300):
Grp, Aard, Abhd8, Abt1, Acad9, Adamts2, Adcyap1, Agap3, Agrn, Aifm3, Akr7a5, Apba2, Aqp9, Arhgdig, Arid5b, Atoh1, B4galt5, Barx2, Batf, Bdnf, Bex3, Bmp10, C12ORF43, C17ORF74, C17ORF80,
Camta2, Cars1, Ccdc28b, Ccl17, Cd200, Cd34, Cd83, Cdan1, Cdc7, Cdh24, Cdk2ap1, Cdkn1a, Cdkn2b, Cds2, Cept1, Cetn3, Chchd1, Chfr, Chtf18, Clint1, Clrn3, Cmtm4, Cnga2, Cngb3, Cnrip1,
Cntn4, Cog5, Col12a1, Col15a1, Crkl, Crlf2, Csdc2, Csnk1g2, Cspp1, Ctf1, Ctif, Cttn, Cxcr2, Cyb5d1, CYP4F8, Dand5, Dcp1b, Ddx55, Dennd3, Dennd4b, Disp3, Dlx2, Dmxl1, Dnaaf5, Dnajc6,
Dnase1l1, Dtx1, Edem1, Eif3k, Elp2, Elp3, Eml3, Entr1, Ephb3, Erc1, Erg, Ets1, Etv6, Exosc4, Fcho2, Fcrla, Fgf23, Fggy, Fibin, Folr2, Fut4, Fzd8, Galns, Galnt1, Ghsr,
Gpr180, Grip2, Grm2, Gtf2a1, Gtf3c2, Hax1, Hck, Hcrtr1, Hdac7, Hecw1, Hes3, Hexim2, Hjurp, Hoxb13, Hoxb6, Hyls1, Ift81, Igfbp5, Il17rc, Il1r2, Irx4, Jag2, Kat5, Kat8, Kcnh8,
Kcnj3, Kcnj6, Kcnj8, Klhl34, Kndc1, Lctl, Letmd1, Lhx5, Lig3, Lmna, Lsamp, Ltc4s, Lztfl1, Mafk, Map2k3, Mapk11, Mapk13, Mars2, Mast1, Mast4, Mccc1, Mfsd12, Mmaa, Mtfp1, Myb,
Nalf1, Nap1l3, NAT6, Ndufb4, Nectin1, Nfatc2ip, Nkg7, Myc, Nop53, Npdc1, Npr2, Nr1d1, Nrn1, Ntm, Ntng1, Nubp2, Nup210, Nxph4, Pacsin3, Pak1ip1, Pak4, Pcdhac1, Pcsk1, Pdk3, Phlpp2,
Pid1, Pik3ap1, Pilra, Pkd2l1, Plg, Polr3k, Pomp, Ppm1a, Ppm1g, Ppp1r3f, Prkar2a, Prkn, Prkra, Prmt7, Prnp, Psma1, Psma5, Psmb4, Psmc2, Psme3, Ptpn3, Ptprk, Rab20, Rabgap1, Rbm38,
Reps1, Rhbdf1, Rnf144a, Ros1, Rps10, Rps6ka6, Rtn4ip1, Rwdd2a, Rxylt1, S100a4, Sarm1, Scand1, Scarb1, Scnn1g, Sec24a, Sec24b, Selenon, Serac1, Sfn, Sgo2a, Sipa1l2, Slain2, Slc22a2, Slc23a2, Slc38a12,
Slc38a4, Slc38a7, Slc5a1, Slc61a1, Slc67a1, Slit2, Smarcd2, Snap29, Snap91, Snrnp35, Snx17, Sowahb, Sox5, Spag5, Spef1, Spns2, Sprr1a, Srd5a3, Srprb, Ssbp1, Ssbp3, Ssh1, Stx17, Suds3, Suox,
Susd3, Susd4, Syt13, Szt2, Taf1d, Tapt1, TAZ, Tbck, Tcea2, Tcea3, Me1, Tead1, Tgfb1, Tle6, Tlx2, Tmed3, Tmem145, Tmem150c, Tmem74, Tnks2, Tonsl, Traf5, Traf7, Trim68, Trmt11,
Trmu, Tspan6, Tymp, Uap1l1, Uchl5, Unc13c, Usp34, Usp53, Utp3, Vav1, Veph1, Wdr77, Wnt4, Wnt7b, Wnt8b, Wwox, Yars2, Zbtb24, Zbtb4, Zbtb40, Zbtb7b, Zcchc2, Zfp24, Zfp879, ZNF790
